MP:0008572 abnormal Purkinje cell dendrite morphology
Mus musculus, Enrichr library MGI Mammalian Phenotype 2017

Set type: genes associated with a phenotype

Genes (41):
- Acp2 (acid phosphatase 2, lysosomal)
- Afg3l2 (AFG3-like AAA ATPase 2)
- Agtpbp1 (ATP/GTP binding protein 1)
- Arcn1 (archain 1)
- Atm (ataxia telangiectasia mutated)
- Atxn1 (ataxin 1)
- Bcl2l2 (BCL2-like 2)
- Bicd2 (BICD cargo adaptor 2)
- Cacna1a (calcium channel, voltage-dependent, P/Q type, alpha 1A subunit)
- Cadps2 (Ca2+-dependent activator protein for secretion 2)
- Camk4 (calcium/calmodulin-dependent protein kinase IV)
- Ccnd2 (cyclin D2)
- Cend1 (cell cycle exit and neuronal differentiation 1)
- Dab2ip (disabled 2 interacting protein)
- Dnm1 (dynamin 1)
- Dpysl5 (dihydropyrimidinase-like 5)
- Foxp2 (forkhead box P2)
- Gas1 (growth arrest specific 1)
- Grid2 (glutamate receptor, ionotropic, delta 2)
- Ip6k3 (inositol hexaphosphate kinase 3)
- Kcnj6 (potassium inwardly-rectifying channel, subfamily J, member 6)
- Kif14 (kinesin family member 14)
- Map1a (microtubule-associated protein 1 A)
- Map1b (microtubule-associated protein 1B)
- Mapk8ip2 (mitogen-activated protein kinase 8 interacting protein 2)
- Myh10 (myosin, heavy polypeptide 10, non-muscle)
- Myo5a (myosin VA)
- Npc1 (NPC intracellular cholesterol transporter 1)
- Nr1d1 (nuclear receptor subfamily 1, group D, member 1)
- Ntrk2 (neurotrophic tyrosine kinase, receptor, type 2)
- Prex2 (phosphatidylinositol-3,4,5-trisphosphate-dependent Rac exchange factor 2)
- Prmt8 (protein arginine N-methyltransferase 8)
- Sacs (sacsin)
- Scyl1 (SCY1-like 1 (S. cerevisiae))
- Skor2 (SKI family transcriptional corepressor 2)
- Sptbn2 (spectrin beta, non-erythrocytic 2)
- Tor1a (torsin family 1, member A (torsin A))
- Trpc3 (transient receptor potential cation channel, subfamily C, member 3)
- Uggt1 (UDP-glucose glycoprotein glucosyltransferase 1)
- Vim (vimentin)
- Zfp423 (zinc finger protein 423)
